Organism: Homo sapiens
Source: Enrichr library BioPlex 2017
Set type: proteins that physically interact with the named protein or belong to its complex
Resource: http://bioplex.hms.harvard.edu/

Genes (21):
GORASP1, SNAPIN, PLCD1, RABGAP1, GOLGB1, CALHM4, VSIG8, BORCS5, GOLGA2, LGALS3, BLOC1S2, LYG2, LRRC15, CALML3, HEPHL1, DTNBP1, BLOC1S5, DSG4, BLOC1S1, S100A3, BORCS7

Gene set: C1orf49
